Organism: Xenopus laevis
Source: Alliance of Genome Resources disease annotations
Evidence codes: IEA electronic annotation

Associated genes (2):
- prok2.L (prokineticin 2 L homeolog): implicated via orthology, IEA based on PROK2 (Hsa)
- prok2.S (prokineticin 2 S homeolog): implicated via orthology, IEA based on PROK2 (Hsa)

Disease: hypogonadotropic hypogonadism 4 with or without anosmia
A hypogonadotropic hypogonadism that has material basis in heterozygous mutation in the prokineticin-2 gene (PROK2) on chromosome 3p13, sometimes in association with mutation in another gene.
Identifier: DOID:0090077
Synonyms: HH4; Kallmann syndrome 4; PROK2-RELATED CONDITION
Parent terms: is a autosomal dominant disease; is a Kallmann syndrome
